ZNF410 (zinc finger protein 410)
Homo sapiens, ChEA3 tissue library, lung

Content: genes co-expressed with the factor in samples of this tissue

Co-expressed genes (300):
RP11-651P23.4, SIAH2, CYTIP, C3orf38, AC125232.1, SYTL3, RHBDD2, DEDD2, PPP3CC, ADA, CREM, ORAI1, TAP1, RP11-61L23.2, MAT2B, ZNF143, BTG1, DUSP10, TREX1, ADORA2A, DNAJB9, GNA13, CNOT8, PNRC1, GS1-124K5.12,
RNF2, IL2RG, SLC71A1, NFKB1, HBP1, RRN3P2, CNBP, SLC2A3, STK17A, GABPB1, IL21R, CHST7, DUSP2, NSMCE3, BATF, P2RY10, RHOH, PSME1, PTCHD3P1, TANK, KLHL28, HMGN4, TNFRSF1B, SMAP2, CDC42SE2,
LPXN, PPP2CA, IGFLR1, RAB8B, ELMO2, FYN, JMJD6, EIF4EP2, TBC1D10A, TIFA, ARID5A, TERF2IP, PITPNC1, DDIT4, SNAI3, UBE2D3, UQCRFS1P1, UBE2L6, SERGEF, ID2, PTGER4, STAT5A, DDX19B, NRBF2, ZNF267,
BAK1, ZBTB2, RELB, MED27, RAB9A, TBCC, PIM1, MTFP1, CD96, NFIL3, POLR1H, FBXL14, CLEC2B, ZNF394, HILPDA, RNF113A, PRKCH, CD53, GATA3, DDX24, CCSER2, HMCES, GPBP1, IRAK2, SH2D2A,
SARAF, RSBN1, UBC, CD300A, GTF2B, NOD2, DNAJB1, RASSF5, IL12RB2, IMP3, AC092651.1, SLC7A5P2, GUK1, CD7, PCIF1, GPR108, PIM2, KLRB1, ALDOC, SAP30, PDCL3, TSC22D3, P4HA1, PPP1R2, PIK3IP1,
RORA, GFI1, TRGV7, WTAP, RIOX1, ITM2A, KCNA3, TNFRSF18, SMCO4, GYPC, SELENOK, ZNF296, NFU1, RIPK2, TRGV9, PEF1, ALKBH5, RASGRP1, XXBAC-BPG181B23.6, ISG20, RP11-572P18.1, RP11-23J18.1, NCK1, NFKBIE, CDC26,
RAB39B, GNA15, CCNH, ADPRM, SMIM26, CNPY3, MAP1LC3B, HSPA6, ZNF821, YARS1, SGF29, RP11-887P2.3, B4GALT3, CHIC2, RPA2, SKAP1, PQBP1, TPI1, GPATCH3, FBXL15, RASSF1, NDUFV2, ARHGEF3, BMAL1, TNIP2,
LSM10, SUPV3L1, ORAI3, PBX4, IRF1, DCP1A, GPR18, XCL1, XCL2, GNG2, GOLGA7, FTH1, LTA, GBP2, KRT18P7, RNASEK, CLPP, ABCB1, ALOX5AP, PLCL2, RLF, RNF166, PLIN2, LITAF, ICOS,
RUNX3, TFIP11, RNF4, LYSMD2, LCP1, HERPUD2, SLC7A5P1, TOMM20P2, MPZL3, MAP2K3, S1PR4, HLA-H, CDK2AP2, PDXP, TMEM35B, ZNF699, OSER1, EIF3FP3, LINC00674, UFSP2, PLEKHF1, TOPORS, PPP1R16B, RNF139, SNX20,
TEN1, GPR137B, PSMB10, COQ10B, CCDC12, HLA-C, ERP44, HSPE1-MOB4, RNF34, NINJ1, NCR3, PRDM1, HLA-A, MCUB, SELPLG, ZFP1, AIP, YTHDF2, TNFSF9, CMTM3, UBB, CRADD, UQCRC1, ARL4C, TRGC1,
LRRC8C, MYNN, ADAM8, DEF6, SLC61A1, NXT1, ARF6, CYB561D2, MED8, RP4-756H11.5, ANKRD37, TMEM120A, CD6, CRTAM, ZNF136, PARP16, CD247, TBX21, LY9, SLC25A38, RP11-335G20.7, GPR65, TRBC1, USP30, KLRC3,
CHMP4A, RPS6P25, PAIP2, IL2RB, ITPRIPL1, SP140, HLA-B, EOMES, SDHB, STN1, KBTBD4, GPKOW, GPN1, MED30, CRKL, LDHA, NRBP1, LSP1, TDP1, CRLF3, MAF1, CDC14A, RP11-75L1.2, CCDC117, ABT1
